# cerebellum vasculature morphogenesis

Organism: Rattus norvegicus
Source: Gene Ontology annotations
Aspect: biological process
Evidence codes: IEA electronic annotation; ISO sequence orthology

The process in which the vasculature of the cerebellum is generated and organized.

Genes annotated directly (1):
- Fzd4 (frizzled class receptor 4): involved in, IEA; ISO

Identifier: GO:0061301
Parent terms: is a anatomical structure morphogenesis; part of cerebellum development; part of cerebellum vasculature development
